sucrose alpha-glucosidase activity
Homo sapiens, Gene Ontology annotations

Catalysis of the reaction: sucrose + H2O = alpha-D-glucose + beta-D-fructose.

Identifier: GO:0004575
Synonyms: sucrose alpha-D-glucohydrolase activity
Parent terms: is a beta-fructofuranosidase activity; is a alpha-glucosidase activity
Aspect: molecular function
Evidence codes: IDA direct assay; IEA electronic annotation; TAS traceable author statement

Genes annotated directly (1):
- SI (sucrase-isomaltase): enables, IDA PMID:20356844; TAS; IEA
